Organism: Homo sapiens
Source: miEAA, GO Annotations indirect mature

microRNAs (943):
hsa-miR-373-5p, hsa-miR-1914-3p, hsa-miR-6821-3p, hsa-miR-7162-3p, hsa-miR-342-3p, hsa-miR-6838-5p, hsa-miR-1272, hsa-miR-1229-3p, hsa-miR-5193, hsa-miR-181a-5p, hsa-miR-4772-3p, hsa-miR-30e-5p, hsa-miR-520a-3p, hsa-miR-29a-5p, hsa-miR-485-5p, hsa-miR-4666a-3p, hsa-miR-4425, hsa-miR-4329, hsa-miR-99a-5p, hsa-miR-548e-3p, hsa-miR-4659b-3p, hsa-miR-23a-5p, hsa-miR-3169, hsa-miR-656-3p, hsa-miR-25-3p,
hsa-miR-125b-1-3p, hsa-miR-95-5p, hsa-miR-4294, hsa-miR-183-5p, hsa-miR-5700, hsa-miR-583, hsa-miR-6874-5p, hsa-miR-450b-3p, hsa-miR-4517, hsa-miR-8078, hsa-miR-7974, hsa-miR-5591-5p, hsa-miR-5008-5p, hsa-miR-6083, hsa-miR-8073, hsa-miR-4738-3p, hsa-miR-429, hsa-miR-15b-3p, hsa-miR-6813-5p, hsa-miR-6133, hsa-miR-4254, hsa-miR-3613-5p, hsa-miR-4318, hsa-miR-93-5p, hsa-miR-190a-3p,
hsa-miR-520g-3p, hsa-miR-570-3p, hsa-miR-518f-5p, hsa-miR-4773, hsa-miR-4999-3p, hsa-miR-6855-5p, hsa-miR-30c-2-3p, hsa-miR-3605-5p, hsa-miR-8084, hsa-miR-4512, hsa-miR-4483, hsa-miR-32-5p, hsa-miR-3622a-5p, hsa-miR-1262, hsa-miR-20b-3p, hsa-miR-3150b-3p, hsa-miR-4721, hsa-miR-665, hsa-miR-30b-3p, hsa-miR-6864-3p, hsa-miR-4673, hsa-miR-3136-3p, hsa-miR-3680-3p, hsa-miR-5196-3p, hsa-miR-4304,
hsa-miR-5590-3p, hsa-miR-5000-3p, hsa-miR-3202, hsa-miR-221-5p, hsa-miR-186-3p, hsa-miR-891b, hsa-miR-486-3p, hsa-miR-4777-5p, hsa-miR-6797-5p, hsa-miR-4644, hsa-miR-26b-5p, hsa-miR-3191-5p, hsa-miR-4690-3p, hsa-miR-4769-5p, hsa-miR-4516, hsa-miR-4764-5p, hsa-miR-92a-2-5p, hsa-miR-4291, hsa-miR-34b-3p, hsa-miR-6090, hsa-let-7c-3p, hsa-miR-6512-3p, hsa-miR-3940-5p, hsa-miR-587, hsa-miR-632,
hsa-miR-4650-3p, hsa-miR-4658, hsa-miR-1825, hsa-miR-3672, hsa-miR-215-5p, hsa-miR-5583-3p, hsa-miR-4506, hsa-miR-330-5p, hsa-miR-5194, hsa-miR-202-3p, hsa-miR-6890-3p, hsa-miR-300, hsa-miR-367-3p, hsa-miR-4718, hsa-miR-410-3p, hsa-miR-7107-3p, hsa-miR-137-3p, hsa-miR-3929, hsa-miR-548ar-3p, hsa-miR-548l, hsa-miR-4458, hsa-miR-4475, hsa-miR-6727-3p, hsa-miR-186-5p, hsa-miR-939-5p,
hsa-miR-1267, hsa-miR-5683, hsa-miR-4289, hsa-miR-3668, hsa-miR-10b-5p, hsa-miR-1306-5p, hsa-miR-3196, hsa-miR-574-3p, hsa-miR-1224-5p, hsa-miR-7703, hsa-miR-3180-3p, hsa-miR-130b-3p, hsa-miR-4697-5p, hsa-miR-6875-3p, hsa-miR-4999-5p, hsa-miR-4286, hsa-miR-6765-3p, hsa-miR-5011-3p, hsa-miR-324-5p, hsa-miR-3184-5p, hsa-miR-6843-3p, hsa-miR-4736, hsa-miR-6893-3p, hsa-miR-498-5p, hsa-miR-4307,
hsa-miR-6073, hsa-miR-548m, hsa-miR-593-5p, hsa-miR-6132, hsa-miR-518c-3p, hsa-miR-8071, hsa-miR-181c-5p, hsa-miR-635, hsa-miR-337-3p, hsa-miR-6827-5p, hsa-miR-4632-5p, hsa-miR-670-5p, hsa-miR-106b-5p, hsa-miR-375-3p, hsa-miR-298, hsa-miR-6751-5p, hsa-miR-146a-3p, hsa-miR-6785-5p, hsa-let-7b-5p, hsa-miR-370-3p, hsa-miR-6744-3p, hsa-miR-6842-5p, hsa-miR-6124, hsa-miR-6889-3p, hsa-miR-651-3p,
hsa-miR-766-3p, hsa-miR-509-5p, hsa-miR-520d-3p, hsa-miR-615-3p, hsa-miR-548at-5p, hsa-miR-3915, hsa-miR-103a-3p, hsa-miR-301b-5p, hsa-miR-4716-5p, hsa-miR-6887-5p, hsa-miR-6819-3p, hsa-miR-433-5p, hsa-miR-6790-5p, hsa-miR-1343-5p, hsa-miR-411-3p, hsa-miR-888-5p, hsa-miR-150-5p, hsa-miR-218-5p, hsa-miR-5697, hsa-miR-203a-3p, hsa-miR-4724-5p, hsa-miR-3177-5p, hsa-miR-6764-5p, hsa-miR-5585-5p, hsa-miR-3910,
hsa-miR-3927-3p, hsa-miR-4538, hsa-miR-6772-5p, hsa-miR-23a-3p, hsa-miR-1284, hsa-miR-6746-5p, hsa-miR-6752-5p, hsa-miR-6074, hsa-miR-576-3p, hsa-miR-3606-5p, hsa-miR-4500, hsa-miR-224-5p, hsa-miR-4435, hsa-miR-4450, hsa-miR-1291, hsa-miR-6849-3p, hsa-miR-371b-5p, hsa-miR-6720-5p, hsa-miR-4488, hsa-miR-23b-3p, hsa-miR-128-3p, hsa-miR-6126, hsa-miR-642b-3p, hsa-miR-4797-5p, hsa-miR-543,
hsa-miR-3664-3p, hsa-miR-532-3p, hsa-miR-4295, hsa-miR-4267, hsa-miR-132-3p, hsa-miR-6807-5p, hsa-miR-125a-5p, hsa-miR-412-3p, hsa-miR-421, hsa-miR-2861, hsa-miR-3924, hsa-miR-877-3p, hsa-miR-4710, hsa-miR-6878-3p, hsa-miR-5586-5p, hsa-miR-873-3p, hsa-miR-195-3p, hsa-miR-1247-3p, hsa-miR-548u, hsa-miR-4645-5p, hsa-miR-4322, hsa-miR-339-5p, hsa-miR-581, hsa-miR-5582-3p, hsa-miR-1264,
hsa-miR-5197-3p, hsa-miR-4649-3p, hsa-miR-5693, hsa-miR-4768-5p, hsa-miR-4648, hsa-miR-874-5p, hsa-miR-6804-3p, hsa-miR-6771-5p, hsa-miR-6779-5p, hsa-miR-6841-5p, hsa-miR-6130, hsa-miR-548ah-5p, hsa-miR-4781-3p, hsa-miR-20b-5p, hsa-miR-5681a, hsa-miR-6880-5p, hsa-miR-3190-5p, hsa-miR-3160-3p, hsa-miR-1976, hsa-miR-7-5p, hsa-miR-519d-3p, hsa-miR-4290, hsa-miR-28-5p, hsa-miR-6753-3p, hsa-miR-552-5p,
hsa-miR-363-3p, hsa-miR-1227-3p, hsa-miR-591, hsa-miR-372-5p, hsa-miR-1249-5p, hsa-miR-6737-5p, hsa-miR-8087, hsa-miR-142-5p, hsa-miR-4681, hsa-miR-3679-3p, hsa-miR-4432, hsa-miR-100-5p, hsa-miR-1244, hsa-miR-6873-5p, hsa-miR-1273h-5p, hsa-miR-6851-5p, hsa-miR-3173-5p, hsa-miR-4476, hsa-miR-4725-3p, hsa-miR-1185-5p, hsa-miR-885-5p, hsa-miR-4504, hsa-miR-5591-3p, hsa-miR-942-5p, hsa-miR-548ai,
hsa-miR-548a-3p, hsa-miR-4262, hsa-let-7c-5p, hsa-miR-212-5p, hsa-miR-3671, hsa-miR-1265, hsa-miR-577, hsa-miR-26a-1-3p, hsa-miR-21-5p, hsa-miR-545-3p, hsa-miR-219b-3p, hsa-miR-4296, hsa-miR-6747-3p, hsa-miR-3120-3p, hsa-miR-5572, hsa-miR-302c-3p, hsa-miR-548n, hsa-miR-3663-5p, hsa-miR-3689b-3p, hsa-miR-5787, hsa-miR-222-3p, hsa-miR-6501-3p, hsa-miR-302e, hsa-miR-6805-5p, hsa-miR-6817-5p,
hsa-miR-5588-3p, hsa-miR-619-5p, hsa-miR-182-5p, hsa-miR-4284, hsa-miR-526a-5p, hsa-miR-523-5p, hsa-miR-4755-3p, hsa-miR-1185-2-3p, hsa-miR-7849-3p, hsa-miR-6882-5p, hsa-miR-17-5p, hsa-miR-6884-5p, hsa-miR-3129-3p, hsa-miR-4666b, hsa-miR-193b-3p, hsa-miR-769-3p, hsa-miR-6832-5p, hsa-miR-1304-3p, hsa-miR-596, hsa-miR-4713-3p, hsa-miR-409-3p, hsa-miR-6787-3p, hsa-miR-567, hsa-miR-7160-5p, hsa-miR-1285-3p,
hsa-miR-4276, hsa-miR-6089, hsa-miR-331-3p, hsa-miR-6854-5p, hsa-miR-1197, hsa-miR-484, hsa-miR-296-3p, hsa-miR-4288, hsa-miR-568, hsa-miR-6731-5p, hsa-miR-5088-5p, hsa-miR-590-3p, hsa-miR-6818-5p, hsa-miR-141-3p, hsa-miR-1-3p, hsa-miR-5699-5p, hsa-miR-6778-5p, hsa-miR-4536-5p, hsa-miR-4440, hsa-miR-24-3p, hsa-miR-641, hsa-miR-4693-5p, hsa-miR-6836-5p, hsa-miR-892a, hsa-miR-4705,
hsa-miR-3684, hsa-miR-96-5p, hsa-miR-4272, hsa-miR-3529-3p, hsa-miR-3529-5p, hsa-miR-6802-5p, hsa-miR-92a-1-5p, hsa-miR-3922-3p, hsa-miR-196a-5p, hsa-miR-1233-5p, hsa-miR-1298-5p, hsa-miR-148a-3p, hsa-miR-95-3p, hsa-miR-181d-5p, hsa-miR-192-5p, hsa-miR-145-5p, hsa-miR-548ag, hsa-miR-7150, hsa-miR-4695-5p, hsa-miR-589-3p, hsa-miR-4769-3p, hsa-miR-6508-5p, hsa-miR-6765-5p, hsa-miR-1277-5p, hsa-miR-4524b-5p,
hsa-miR-6503-5p, hsa-miR-6890-5p, hsa-miR-6885-5p, hsa-miR-4633-3p, hsa-miR-608, hsa-miR-3937, hsa-miR-3689a-3p, hsa-miR-30c-5p, hsa-miR-155-3p, hsa-miR-5692a, hsa-miR-365b-3p, hsa-miR-570-5p, hsa-miR-564, hsa-miR-106a-3p, hsa-miR-4496, hsa-miR-4680-3p, hsa-miR-15a-5p, hsa-let-7f-5p, hsa-miR-151a-5p, hsa-miR-516a-3p, hsa-miR-6796-5p, hsa-miR-609, hsa-miR-4282, hsa-miR-657, hsa-miR-361-3p,
hsa-miR-5584-5p, hsa-miR-345-5p, hsa-miR-2355-5p, hsa-miR-101-5p, hsa-miR-4451, hsa-miR-4732-5p, hsa-miR-6760-5p, hsa-miR-6740-5p, hsa-miR-3918, hsa-miR-4433a-3p, hsa-miR-101-3p, hsa-miR-200a-3p, hsa-miR-330-3p, hsa-miR-455-3p, hsa-miR-4726-3p, hsa-miR-454-3p, hsa-miR-605-5p, hsa-miR-4507, hsa-miR-5089-5p, hsa-miR-301b-3p, hsa-miR-122-5p, hsa-miR-519c-5p, hsa-miR-203a-5p, hsa-miR-555, hsa-miR-33a-3p,
hsa-miR-1225-3p, hsa-miR-6882-3p, hsa-miR-4487, hsa-miR-505-3p, hsa-miR-153-5p, hsa-miR-5580-5p, hsa-miR-4537, hsa-miR-302f, hsa-miR-4727-5p, hsa-miR-6085, hsa-miR-4668-5p, hsa-miR-6815-5p, hsa-miR-6780a-5p, hsa-miR-7515, hsa-miR-3139, hsa-miR-1304-5p, hsa-miR-335-3p, hsa-miR-455-5p, hsa-miR-4635, hsa-miR-4689, hsa-miR-19a-3p, hsa-miR-937-5p, hsa-miR-4651, hsa-miR-526b-3p, hsa-miR-6754-3p,
hsa-miR-520h, hsa-miR-4436a, hsa-miR-208b-3p, hsa-miR-27b-3p, hsa-miR-7157-5p, hsa-let-7d-5p, hsa-miR-6795-5p, hsa-miR-4653-5p, hsa-miR-6803-3p, hsa-miR-361-5p, hsa-miR-3065-5p, hsa-miR-381-3p, hsa-miR-4790-3p, hsa-miR-4469, hsa-miR-574-5p, hsa-miR-653-3p, hsa-miR-6887-3p, hsa-miR-6839-5p, hsa-miR-9-5p, hsa-miR-4478, hsa-miR-612, hsa-miR-660-5p, hsa-miR-6508-3p, hsa-miR-6811-5p, hsa-miR-323a-3p,
hsa-miR-4265, hsa-miR-6799-3p, hsa-miR-4768-3p, hsa-miR-4795-5p, hsa-miR-4650-5p, hsa-miR-1293, hsa-miR-208b-5p, hsa-miR-323a-5p, hsa-miR-7162-5p, hsa-miR-630, hsa-miR-624-3p, hsa-miR-519a-3p, hsa-miR-5187-3p, hsa-miR-30d-5p, hsa-miR-519c-3p, hsa-miR-542-3p, hsa-miR-335-5p, hsa-miR-4744, hsa-miR-3688-3p, hsa-miR-519e-3p, hsa-miR-3646, hsa-miR-379-5p, hsa-miR-6506-5p, hsa-miR-152-3p, hsa-miR-4789-5p,
hsa-miR-6511b-5p, hsa-miR-197-3p, hsa-miR-5589-5p, hsa-miR-223-3p, hsa-miR-512-3p, hsa-miR-548c-3p, hsa-miR-1250-3p, hsa-miR-4778-3p, hsa-miR-6879-5p, hsa-miR-4281, hsa-miR-6808-5p, hsa-miR-200c-3p, hsa-miR-4533, hsa-miR-124-3p, hsa-miR-940, hsa-miR-6075, hsa-miR-3187-3p, hsa-miR-193b-5p, hsa-miR-3616-3p, hsa-let-7a-5p, hsa-miR-520c-3p, hsa-miR-663a, hsa-let-7b-3p, hsa-miR-6831-5p, hsa-miR-6809-3p,
hsa-miR-561-3p, hsa-miR-6803-5p, hsa-miR-512-5p, hsa-miR-208a-3p, hsa-miR-499a-5p, hsa-miR-125b-5p, hsa-miR-4700-3p, hsa-miR-1266-3p, hsa-miR-660-3p, hsa-miR-374b-5p, hsa-miR-195-5p, hsa-miR-4453, hsa-miR-6840-3p, hsa-miR-933, hsa-miR-3666, hsa-miR-4677-5p, hsa-miR-98-3p, hsa-miR-10a-5p, hsa-miR-3140-3p, hsa-miR-629-3p, hsa-miR-6848-3p, hsa-miR-3659, hsa-miR-302d-3p, hsa-miR-588, hsa-miR-639,
hsa-miR-892b, hsa-miR-302a-3p, hsa-miR-382-5p, hsa-miR-4717-3p, hsa-miR-8066, hsa-miR-3926, hsa-miR-2115-5p, hsa-miR-6734-5p, hsa-miR-1911-3p, hsa-miR-4427, hsa-miR-3150a-3p, hsa-miR-3165, hsa-miR-4682, hsa-miR-6775-3p, hsa-miR-7153-5p, hsa-miR-767-3p, hsa-miR-302b-3p, hsa-miR-198, hsa-miR-199a-5p, hsa-miR-1908-5p, hsa-miR-146b-5p, hsa-miR-373-3p, hsa-miR-4418, hsa-miR-3185, hsa-miR-1288-3p,
hsa-miR-1537-3p, hsa-miR-6835-5p, hsa-miR-504-5p, hsa-miR-424-5p, hsa-miR-122b-3p, hsa-miR-383-5p, hsa-miR-372-3p, hsa-miR-200b-3p, hsa-miR-205-5p, hsa-miR-4784, hsa-miR-7106-3p, hsa-miR-518e-5p, hsa-miR-2114-5p, hsa-miR-1233-3p, hsa-miR-6877-3p, hsa-miR-3617-5p, hsa-miR-196a-3p, hsa-miR-6756-5p, hsa-miR-129-5p, hsa-miR-7111-3p, hsa-miR-488-5p, hsa-miR-149-3p, hsa-miR-379-3p, hsa-miR-4527, hsa-miR-6076,
hsa-miR-6787-5p, hsa-miR-1909-3p, hsa-miR-6814-5p, hsa-miR-4701-5p, hsa-miR-513b-3p, hsa-miR-3622a-3p, hsa-miR-1185-1-3p, hsa-miR-4697-3p, hsa-miR-548ba, hsa-miR-7155-3p, hsa-miR-3978, hsa-miR-202-5p, hsa-miR-5702, hsa-miR-6801-5p, hsa-miR-4279, hsa-miR-148b-3p, hsa-miR-589-5p, hsa-miR-18a-5p, hsa-miR-5571-5p, hsa-miR-4680-5p, hsa-miR-646, hsa-miR-519b-5p, hsa-miR-449b-3p, hsa-miR-6778-3p, hsa-miR-26a-5p,
hsa-miR-6858-5p, hsa-miR-3115, hsa-miR-380-3p, hsa-miR-1231, hsa-miR-4257, hsa-miR-3149, hsa-miR-497-5p, hsa-miR-1207-5p, hsa-miR-5006-5p, hsa-miR-6894-5p, hsa-miR-22-5p, hsa-miR-4312, hsa-miR-2116-3p, hsa-miR-28-3p, hsa-miR-548s, hsa-miR-221-3p, hsa-miR-6749-5p, hsa-miR-3622b-3p, hsa-miR-6502-3p, hsa-miR-19b-3p, hsa-miR-1910-3p, hsa-miR-8485, hsa-miR-3689c, hsa-miR-576-5p, hsa-miR-6819-5p,
hsa-miR-578, hsa-miR-371a-5p, hsa-miR-4731-5p, hsa-miR-4643, hsa-miR-2116-5p, hsa-miR-6893-5p, hsa-miR-6738-5p, hsa-miR-6721-5p, hsa-miR-451b, hsa-miR-4271, hsa-miR-515-3p, hsa-miR-133a-3p, hsa-miR-4436b-3p, hsa-let-7i-5p, hsa-miR-30c-1-3p, hsa-miR-6865-5p, hsa-miR-892c-5p, hsa-miR-7110-5p, hsa-miR-208a-5p, hsa-miR-619-3p, hsa-miR-93-3p, hsa-miR-6886-3p, hsa-miR-6864-5p, hsa-miR-6511a-5p, hsa-miR-494-3p,
hsa-miR-378j, hsa-miR-142-3p, hsa-miR-548f-3p, hsa-let-7e-5p, hsa-miR-491-5p, hsa-miR-18a-3p, hsa-miR-193a-3p, hsa-miR-1296-3p, hsa-miR-6129, hsa-miR-4747-5p, hsa-miR-519a-5p, hsa-miR-5685, hsa-miR-6755-3p, hsa-miR-6715b-5p, hsa-miR-5580-3p, hsa-miR-34a-5p, hsa-miR-6776-3p, hsa-miR-643, hsa-miR-6788-5p, hsa-miR-199b-5p, hsa-miR-301a-3p, hsa-miR-6749-3p, hsa-miR-423-5p, hsa-miR-1297, hsa-miR-760,
hsa-miR-6741-5p, hsa-miR-4316, hsa-miR-6833-3p, hsa-miR-506-3p, hsa-miR-1537-5p, hsa-miR-510-5p, hsa-miR-7844-5p, hsa-miR-138-5p, hsa-miR-1260b, hsa-miR-513c-5p, hsa-miR-8067, hsa-miR-7161-5p, hsa-miR-150-3p, hsa-miR-4531, hsa-miR-3609, hsa-miR-6799-5p, hsa-miR-181b-5p, hsa-let-7f-1-3p, hsa-miR-544b, hsa-miR-4796-3p, hsa-miR-4495, hsa-miR-4528, hsa-miR-30b-5p, hsa-miR-651-5p, hsa-miR-92b-3p,
hsa-miR-4654, hsa-miR-216b-5p, hsa-miR-514b-5p, hsa-miR-1251-3p, hsa-miR-155-5p, hsa-miR-6736-5p, hsa-miR-8085, hsa-miR-378a-5p, hsa-miR-6847-5p, hsa-miR-505-5p, hsa-miR-511-3p, hsa-miR-4757-5p, hsa-miR-6750-3p, hsa-miR-938, hsa-miR-448, hsa-miR-6774-5p, hsa-miR-6825-5p, hsa-miR-6816-5p, hsa-miR-6761-5p, hsa-miR-4310, hsa-miR-5680, hsa-miR-4668-3p, hsa-miR-506-5p, hsa-miR-98-5p, hsa-miR-2110,
hsa-miR-7977, hsa-miR-106a-5p, hsa-miR-16-5p, hsa-miR-4509, hsa-miR-3921, hsa-miR-645, hsa-miR-2277-3p, hsa-miR-6726-5p, hsa-miR-6780b-5p, hsa-miR-6735-5p, hsa-miR-216a-5p, hsa-let-7g-5p, hsa-miR-4753-3p, hsa-miR-6131, hsa-miR-15b-5p, hsa-miR-5694, hsa-miR-423-3p, hsa-miR-4308, hsa-miR-6127, hsa-miR-4719, hsa-miR-301a-5p, hsa-miR-4306, hsa-miR-1237-5p, hsa-miR-934, hsa-miR-4260,
hsa-miR-519b-3p, hsa-miR-4455, hsa-miR-6513-3p, hsa-miR-3665, hsa-miR-4696, hsa-miR-4477a, hsa-miR-1827, hsa-miR-2278, hsa-miR-6757-3p, hsa-miR-4325, hsa-miR-637, hsa-miR-6828-3p, hsa-miR-223-5p, hsa-miR-196b-5p, hsa-miR-6797-3p, hsa-miR-3176, hsa-miR-6752-3p, hsa-miR-1294, hsa-miR-30a-5p, hsa-miR-1468-3p, hsa-miR-214-3p, hsa-miR-29a-3p, hsa-miR-516b-3p, hsa-miR-21-3p, hsa-miR-6883-5p,
hsa-miR-548az-3p, hsa-miR-6504-3p, hsa-miR-5003-5p, hsa-miR-3179, hsa-miR-7843-5p, hsa-miR-3180, hsa-miR-147a, hsa-miR-4434, hsa-miR-216b-3p, hsa-miR-3145-5p, hsa-miR-1972, hsa-miR-3651, hsa-miR-8076, hsa-miR-4722-3p, hsa-miR-7109-5p, hsa-miR-1255b-2-3p, hsa-miR-6722-3p, hsa-miR-5690, hsa-miR-5587-3p, hsa-miR-4713-5p, hsa-miR-3663-3p, hsa-miR-4505, hsa-miR-1245b-3p, hsa-miR-708-5p, hsa-miR-149-5p,
hsa-miR-503-5p, hsa-let-7f-2-3p, hsa-miR-22-3p, hsa-miR-638, hsa-miR-6812-5p, hsa-miR-194-3p, hsa-miR-92a-3p, hsa-miR-4699-3p, hsa-miR-6763-5p, hsa-miR-558, hsa-miR-920, hsa-miR-3175, hsa-miR-572, hsa-miR-4510, hsa-miR-3662, hsa-miR-509-3-5p, hsa-miR-887-5p, hsa-miR-5197-5p, hsa-miR-365a-3p, hsa-miR-582-5p, hsa-miR-6876-5p, hsa-miR-1228-3p, hsa-miR-4714-3p, hsa-miR-374a-5p, hsa-miR-20a-5p,
hsa-miR-1248, hsa-let-7a-3p, hsa-miR-214-5p, hsa-miR-1257, hsa-miR-4775, hsa-miR-4524a-5p, hsa-miR-4655-3p, hsa-miR-3614-5p, hsa-miR-6753-5p, hsa-miR-7704, hsa-miR-5088-3p, hsa-miR-146a-5p, hsa-miR-6759-5p, hsa-miR-520c-5p, hsa-miR-27a-3p, hsa-miR-4326, hsa-miR-6734-3p, hsa-miR-7159-5p, hsa-miR-615-5p, hsa-miR-3679-5p, hsa-miR-130a-3p, hsa-miR-518d-5p, hsa-miR-185-5p, hsa-miR-522-5p, hsa-miR-297,
hsa-miR-328-5p, hsa-miR-4795-3p, hsa-miR-4269, hsa-miR-320c, hsa-miR-4659a-3p, hsa-miR-5011-5p, hsa-miR-4456, hsa-miR-299-5p, hsa-miR-212-3p, hsa-miR-5196-5p, hsa-miR-4701-3p, hsa-miR-450a-2-3p, hsa-miR-4722-5p, hsa-miR-5703, hsa-miR-616-5p, hsa-miR-520e-3p, hsa-miR-520b-3p, hsa-miR-3163, hsa-miR-7151-3p, hsa-miR-4268, hsa-miR-4728-5p, hsa-miR-3170, hsa-miR-642a-3p, hsa-miR-5583-5p, hsa-miR-4763-3p,
hsa-miR-377-3p, hsa-miR-654-3p, hsa-miR-8057, hsa-miR-493-5p, hsa-miR-3689d, hsa-miR-6500-5p, hsa-miR-548p, hsa-miR-130b-5p, hsa-miR-324-3p, hsa-miR-6766-5p, hsa-miR-6732-5p, hsa-miR-6798-5p, hsa-miR-4465, hsa-miR-4300, hsa-miR-3714, hsa-miR-562, hsa-miR-622, hsa-miR-1915-3p

microRNA set: intrinsic apoptotic signaling pathway (GO:0097193)
